# Hypoplastic fetal nasal bone

Organism: Homo sapiens
Source: Human Phenotype Ontology gene annotations

Length of the nasal bone below a predetermined cut-off as seen on antenatal ultrasound using standard imaging techniques.

Genes with this phenotype in their diseases (1):
- COL11A1 (collagen type XI alpha 1 chain): Marshall syndrome (OMIM:154780)

Identifier: HP:0025707
Parent terms: is a Abnormal fetal nasal bone visualization
